# HCN channel complex

Organism: Gallus gallus
Source: Gene Ontology annotations
Aspect: cellular component
Evidence codes: IBA biological aspect of ancestor; IEA electronic annotation

A cation ion channel with a preference for K+ over Na+ ions, which is activated by membrane hyperpolarization, and consists of a tetramer of HCN family members. Some members of this family (HCN1, HCN2 and HCN4) are also activated when cAMP binds to their cyclic nucleotide binding domain (CNBD). Channel complexes of this family play an important role in the control of pacemaker activity in the heart.

Genes annotated directly (4):
- HCN1 (hyperpolarization activated cyclic nucleotide gated potassium channel 1): part of, IBA; IEA
- HCN2 (hyperpolarization activated cyclic nucleotide gated potassium and sodium channel 2): part of, IBA; IEA
- HCN3 (hyperpolarization activated cyclic nucleotide gated potassium channel 3): part of, IBA
- HCN4 (hyperpolarization activated cyclic nucleotide gated potassium channel 4): part of, IBA; IEA

Identifier: GO:0098855
Synonyms: K/Na hyperpolarization-activated cyclic nucleotide-gated channel complex; potassium/sodium hyperpolarization-activated cyclic nucleotide-gated channel complex
Parent terms: is a voltage-gated potassium channel complex
